Organism: Mus musculus
Source: MSigDB 2026.2.Mm, Mammalian Phenotype Ontology

Members (7):
- Ccm2 (cerebral cavernous malformation 2)
- Gata3 (GATA binding protein 3)
- Hand2 (heart and neural crest derivatives expressed 2)
- Nrp1 (neuropilin 1)
- Pax9 (paired box 9)
- Rdh10 (retinol dehydrogenase 10 (all-trans))
- Ripply3 (ripply transcriptional repressor 3)

Gene set: MP_ABNORMAL_SECOND_PHARYNGEAL_ARCH_ARTERY_MORPHOLOGY
any structural anomaly of the vessels formed within the second pair of branchial arches in embryogenesis
Exact source: MP:0010356
